Disease: ALAGILLE SYNDROME 2
Species: Rattus norvegicus
Database: Rat Genome Database disease ontology annotations
Identifier: DOID:9008932
Synonyms: ALAGILLE SYNDROME DUE TO A NOTCH2 POINT MUTATION; ALGS2
Parent terms: is a Alagille syndrome
Evidence codes: ISO sequence orthology

Genes annotated directly (1):
- Notch2 (notch receptor 2): ISO from OMIM; ISO from ClinVar PMID:19445024
